corticotropin-releasing hormone activity
Macaca mulatta, Gene Ontology annotations

The action characteristic of corticotropin-releasing hormone (CRH), any of a number of peptides released by the mammalian hypothalamus into the hypophyseal-portal circulation in response to neural and/or chemical stimuli. Upon receptor binding, CRH increases the rate of corticotropin secretion by the anterior pituitary.

Identifier: GO:0017045
Synonyms: adrenocorticotropin-releasing hormone
Parent terms: is a hormone activity
Aspect: molecular function
Evidence codes: IBA biological aspect of ancestor; IEA electronic annotation

Genes annotated directly (2):
- CRH (corticotropin releasing hormone): enables, IBA; IEA
- UCN (urocortin): enables, IBA; IEA
